Organism: Homo sapiens
Source: miEAA, GO Annotations indirect mature

microRNAs (55):
- hsa-miR-1-3p
- hsa-miR-122-3p
- hsa-miR-1262
- hsa-miR-1272
- hsa-miR-16-5p
- hsa-miR-1827
- hsa-miR-193b-3p
- hsa-miR-25-3p
- hsa-miR-26b-5p
- hsa-miR-30c-1-3p
- hsa-miR-30c-2-3p
- hsa-miR-3192-5p
- hsa-miR-32-5p
- hsa-miR-331-3p
- hsa-miR-363-3p
- hsa-miR-3664-5p
- hsa-miR-367-3p
- hsa-miR-3675-3p
- hsa-miR-4293
- hsa-miR-4325
- hsa-miR-4522
- hsa-miR-4524a-3p
- hsa-miR-4701-3p
- hsa-miR-4709-3p
- hsa-miR-4722-5p
- hsa-miR-4742-3p
- hsa-miR-4793-3p
- hsa-miR-484
- hsa-miR-508-5p
- hsa-miR-520f-5p
- hsa-miR-542-3p
- hsa-miR-6512-3p
- hsa-miR-661
- hsa-miR-6720-5p
- hsa-miR-6731-5p
- hsa-miR-6736-5p
- hsa-miR-6742-3p
- hsa-miR-6746-5p
- hsa-miR-6771-3p
- hsa-miR-6771-5p
- hsa-miR-6776-5p
- hsa-miR-6788-5p
- hsa-miR-6808-5p
- hsa-miR-6840-3p
- hsa-miR-6849-3p
- hsa-miR-6878-5p
- hsa-miR-6893-5p
- hsa-miR-766-3p
- hsa-miR-7703
- hsa-miR-7846-3p
- hsa-miR-8085
- hsa-miR-877-3p
- hsa-miR-92a-3p
- hsa-miR-92b-3p
- hsa-miR-940

microRNA set: negative regulation of mitochondrial calcium ion concentration (GO:0051562)
